# HES6 (hes family bHLH transcription factor 6)

Organism: Homo sapiens
Source: ChEA3 tissue library, breast
Content: genes co-expressed with the factor in samples of this tissue

Co-expressed genes (300):
NEUROG2, ZNF541, IGHV3-13, DYNC2I2, ZDHHC12, CERS1, MDK, ATP6V0E2, SSNA1, COPE, UCK1, STRA13, CBX8, MRPS34, PAFAH1B3, SDHAF1, SLC25A1, MAZ, SAPCD2, NUDT8, LRRC45, ENDOG, SLC25A10, CTXN1, LAGE3,
DDX49, ZMYND19, THEM6, FZD9, FAM89B, PPP1CA, PPP4C, CENPB, PHPT1, FNDC10, ANTKMT, PTPA, GFER, ISOC2, NDUFA13, TMEM141, LRRC26, BOLA1, SLC2A4RG, DRD4, ZNHIT2, TRAPPC6A, PSMG3, RECQL4, NDUFB11,
SURF1, RAC3, DUSP9, TIGD3, NTHL1, DCTPP1, NT5DC2, PODXL2, SYNGR3, SOX2, PRADC1, POP7, ZNF48, E2F1, MPG, TMEM160, OXLD1, SAC3D1, AIP, MTCYBP4, EDF1, NUDT16L1, TMEM250, NAT14, FLYWCH2,
GNB2, CRB3, CLDN3, PYCR1, RCE1, AMIGO3, SPINDOC, YDJC, PPP1R37, MRPL41, PAXX, SAMD1, MRPL28, DBNDD1, BRMS1, IRAK1, MACROD1, CYBA, GDF1, ZNF768, NR2F6, KIF22, KLK12, ZNF787, PACSIN3,
NR2F1, PWWP2B, TMEM52, CDH24, DOLPP1, GET4, PUSL1, PPP1R7, PKMYT1, STUB1, WDR5, ADRM1, MRPL12, RNF208, HSD17B10, ABHD11, RPS6KB2, TST, YBX2, DGCR6L, TEDC2, GIPC1, COMTD1, H2AX, MRPS26,
CHMP1A, H1-10, AKT1, MYBL2, SURF2, NAA10, PRR7, RABL6, RPUSD1, MYPOP, CHLSN, UQCC4, RP11-599B13.9, C1orf122, PGP, GALK1, DHRS13, BOLA2B, FAM241B, DPM3, TMEM9, SLC29A2, TMEM238, SLX9, CDK2AP2,
PTGES2, SDF2L1, CORO1B, GPS1, BUD31, ZNF593, PIERCE1, ECHS1, TSR3, NDUFB7, MRPS2, TARBP2, CH507-9B2.3, SPTBN2, TMEM191B, SCAND1, TMEM205, PPP1R26, MCM7, ATG4D, MCRIP2, RMI2, HINT2, MTFP1, LSM14B,
UFSP1, AJM1, GOLT1A, HES4, RNF223, TAF11, NDUFB10, TMEM147, MSRB1, AP1M2, TMEM125, ARPC1A, DPP3, SNRNP25, CYB561, MEX3D, CBS, POLD2, SMPD2, TSEN54, ISYNA1, PCYT2, DGKZ, GNG13, NME4,
G6PD, METTL26, TRAF2, EEF1A2, MZT2B, TIMM17B, FBP1, TACO1, HDHD5, PCNX3, NR2C2AP, TACC3, KREMEN2, OVCA2, SPATA2L, CSPG5, IER5L, AP1S1, NHP2, METRN, TAF6, ARF5, SIVA1, DNPEP, GCHFR,
SLC33A2, SPR, TOR3A, BIK, RCC2, GTF3C5, YIF1A, TROAP, ZNF316, AC007325.4, ALYREF, COX8A, PGAP6, ADAM11, UBAC1, LAMTOR4, TMEM191A, FA2H, LIG1, DNPH1, NIPSNAP1, AURKAIP1, ALKAL1, POLR2I, TMEM187,
NELFB, AAMP, SMARCD2, U2AF2, DCXR, GATAD2A, STARD10, BBLN, MTX1, PREB, NUDT18, SLC25A39, MCRS1, MPND, RAB15, ZNF598, FBXL15, SLC19A1, PPDPF, YKT6, PPM1G, FAM171A2, SSR4, ANKRD9, RPS21,
CLDN7, NDUFAF8, DUS1L, CCNQ, POLR2H, PPP1R35, B3GAT3, SMKR1, PAQR4, APH1A, ZNF524, PRELID1, TEN1, PSMD4, LLGL2, FAM222A, ADISSP, CDK5, C8orf82, MRPL9, DPM2, CTU2, TM7SF2, SNRPA1, PDAP1
